anterior/posterior axon guidance (GO:0033564)
Caenorhabditis elegans, WormEnrichr library GO Biological Process AutoRIF Predicted zscore

Set type: genes predicted for the term from their co-expression with genes already linked to it

Genes (200):
eps-8, F52G3.1, rho-1, igcm-1, ttbk-7, F47G4.4, B0198.3, slo-1, T09B4.5, deb-1, fhod-1, hsp-3, exc-7, unc-112, mig-6, rhgf-2, agr-1, ajm-1, mig-15, unc-70, R03H10.2, frm-5.1, ftt-2, attf-4, asd-2,
chtb-1, rig-3, sdn-1, efn-2, atf-2, F43B10.1, gpb-1, toca-1, fmi-1, rrc-1, W06H8.6, T04B8.5, Y64G10A.7, gei-13, ddr-2, unc-6, dys-1, ttyh-1, let-4, tsp-14, C17H11.6, ptr-25, tln-1, F26F12.3, inx-5,
C11E4.6, egl-30, pha-4, nlr-1, acy-3, aat-3, alg-1, prmn-1, sup-12, W01C8.5, atgp-1, C05A9.2, ldb-1, egl-44, C02B10.3, lgl-1, ptrn-1, unc-53, K09F5.6, hbl-1, cbp-1, ncam-1, sma-9, dgn-1, rga-2,
T28D6.4, ptp-3, blmp-1, lin-17, pat-2, vab-3, F11D5.1, mig-10, T13C2.3, cdh-5, lrch-1, hum-4, gogo-1, zag-1, zfp-1, dpy-17, syd-2, C34C12.6, hlb-1, apa-2, pat-4, sqt-3, bicd-1, ttx-1, jac-1,
zoo-1, ptp-1, ceh-20, unc-5, frm-2, osg-1, T19C4.1, grdn-1, col-76, jmjd-3.1, sup-26, tmc-2, ced-11, set-30, pan-1, tag-278, miz-1, gid-2, tmem-184, cdh-9, nsy-4, ddr-1, plx-2, F53B3.5, F14B8.5,
rig-1, Y67D8C.9, B0353.1, chd-7, unc-44, syg-1, zfh-2, syd-9, F42C5.9, lron-11, ebax-1, pdi-2, F53B3.3, aex-3, igcm-3, rsf-1, crb-1, dex-1, magi-1, dip-2, wdr-62, C06B8.7, bam-2, kal-1, ifa-3,
fln-2, egl-46, kin-20, fdgt-1, dep-1, noah-1, scd-1, col-99, wrk-1, unc-83, Y75B8A.6, sup-37, afd-1, syg-2, madd-2, D2005.6, cest-16, apl-1, bed-2, sax-3, noah-2, clc-6, clec-78, cutl-28, let-526,
ltd-1, din-1, sym-1, ephx-1, nab-1, F33G12.6, myrf-2, F10G8.8, C46C2.2, ZK287.1, uig-1, set-19, clc-8, shn-1, W03G11.4, spc-1, unc-73, dlg-1, cdh-1, chts-1, rgl-1, klc-2, gldi-9, rga-9, F14B4.1
